Organism: Homo sapiens
Source: Harmonizome dataset TargetScan Predicted Nonconserved microRNA Targets
Set type: microRNA
Association: target gene-microRNA associations predicted using nonconserved miRNA seed sequences
Measurement: association by computational motif search

Genes (86):
IGFBP4 RIT1 AP5Z1 POLDIP2 RTEL1 PPP2R5E SECTM1 CDYL RAMP3 SIVA1 FAM50A HABP2 ARHGAP22 SPEN NR2F1 DNASE1L1 DIP2A SNAI3 TMEM105 SHC3 PARVG DIDO1 TTLL11 FXYD6 RGL4
GGA1 LRRC45 BAD CHM MCHR1 NSMF HIC2 ATP6AP1 DAG1 SMCR8 TRMT61A SRGAP2 KLHDC7A CNIH2 EXOC2 CD7 FBXW5 CDR2L XPC CDC42EP4 GLDN OTUB1 REXO1 UROC1 NF2
DBH TTLL12 EIF3B SOX1 IL2RA HRH3 TRIM9 EPN2 STK4 SLC35E2B CMKLR1 AKT1 CRAMP1 ABLIM1 FOXK1 ARFGAP1 FANCC FLVCR2 IST1 ADGRA2 CTTN THAP3 SCARA3 MELTF PDE1A
FADD IGSF3 ZNF711 ARHGEF9 CASZ1 KCNJ18 SMIM13 RESF1 ZBTB14 NRIP3 ATP6V1C1

Gene list: hsa-miR-4783-3p
Link: http://www.targetscan.org/cgi-bin/targetscan/vert_70/targetscan.cgi?mirg=hsa-miR-4783-3p
